Organism: Homo sapiens
Source: DISEASES (Jensen lab), knowledge channel; confidence from 1 to 5

Genes annotated directly (1):
- FLT4 (fms related receptor tyrosine kinase 4): confidence 5, MedlinePlus

Term: hereditary lymphedema I
A hereditary lymphedema characterized by autosomal dominant inheritance of chronic, generally painless, lower limb lymphedema with onset typically at birth or in early childhood.
Identifier: DOID:0070212
Synonyms: congenital primary lymphedema; hereditary lymphedema 1; hereditary lymphedema type I; LMPH1; Milroy's disease; Milroy disease
Parent terms: is a hereditary lymphedema
